# Increased pituitary glycoprotein hormone alpha subunit level

Organism: Homo sapiens
Source: Human Phenotype Ontology gene annotations

An increased concentration of circulating alpha polypeptide of glycoprotein hormones (NCBI Gene 1081). This alpha subunit is common to luteinizing hormone (LH) , follicle stimulating hormone (FSH) , thyroid stimulating hormone (TSH) and human chorionic gonadotropin (hCG), which are glycoprotein hormones composed of an identical alpha subunit together with a beta subunit that confers biological specificity. The alpha subunit is used as a marker for tumors that produce these hormones.

Genes with this phenotype in their diseases (1):
- TSHB (thyroid stimulating hormone subunit beta): Isolated thyroid-stimulating hormone deficiency (ORPHA:90674, very frequent)

Identifier: HP:0031208
Synonyms: Increased pituitary glycoprotein alpha subunit level; Increased pituitary glycoprotein polypeptide alpha subunit level
Parent terms: is a Abnormal pituitary glycoprotein hormone alpha subunit level
